Organism: Homo sapiens
Source: Enrichr library Cancer Cell Line Encyclopedia
Set type: genes highly expressed in a cancer cell line relative to other lines
Resource: https://portals.broadinstitute.org/ccle/home

Genes (388):
ABCA5, ACTL6B, ACVR2B, ACYP1, ADAD1, ADD2, ADGRB3, ADGRV1, ADPRHL1, AFDN-DT, AKNAD1, ALPK3, ALX3, AMN1, AP3B2, ARHGAP36, ARHGEF26, ARHGEF7, ARHGEF9, ARK2C, ATOH1, ATOH7, ATP2B3, ATP4A, ATP6V1G2,
ATRNL1, B3GALT6, BRSK1, BSN, C12orf56, C14orf132, C17orf100, C1orf159, C1QTNF12, C21orf58, C2orf81, C3orf80, CA10, CACNB2, CALCB, CALN1, CAP1, CBLN1, CBLN4, CCDC177, CCDC77, CCDC83, CCP110, CD200, CDK5R1,
CELF4, CER1, CFAP61, CHFR, CHGA, CHN2, CHRNA1, CHST9, CLCN5, CLEC4F, CLRN1, CLUL1, CNGA3, CNKSR2, COL22A1, COL25A1, COL9A2, CRMP1, CXXC4, CYYR1, DAAM1, DACH1, DACH2, DACT1, DCDC1,
DCHS1, DCLK3, DCUN1D2, DCX, DDX25, DDX51, DGCR5, DICER1-AS1, DLK1, DNAJC27, DOK6, DPP10, DPYSL5, DYDC2, EBF3, EED, EFS, EGFEM1P, ELAVL3, ELAVL4, EMX2, EMX2OS, ENOX2, EP400, ERICH3,
ESRRG, FAM162B, FAM184A, FBLL1, FBRSL1, FBXO15, FGF12, FGF9, FNDC5, FOXE3, FOXG1, FSD1L, FXYD6, FZD9, GABRB3, GALNT16, GCK, GDF9, GFI1, GHRH, GLT1D1, GNAT3, GNG8, GOLGA3, GPATCH2L,
GPC3, GPR12, GPR137C, GPR155, GPR173, GPRASP1, GRIA2, GRIA4, GRK4, GRM8, HCN3, HDAC6, HDHD5-AS1, HEPACAM2, HES4, HES5, HFM1, HGC6.3, HS3ST5, HS6ST3, IGSF9B, ING4, INKA2, INSC, INSM1,
INSM2, KALRN, KAT14, KBTBD12, KCNC1, KCND2, KCNH5, KCNH6, KCNH7, KCNH8, KCNMB2, KCNQ3, KCTD19, KIF19, KIF1A, KLHDC8A, KLHL17, KRT20, KSR2, L3MBTL4, LDB3, LHFPL3, LHFPL4, LHFPL5, LHX3,
LHX9, LINC01551, LINGO2, LOC100128288, LOC100129794, LOC100129858, LOC100505533, LOC100506046, LOC100506161, LOC100506245, LOC100506314, LOC100506343, LOC100506660, LOC100506686, LOC100506767, LOC100506798, LOC100506930, LOC100506995, LOC100507226, LOC100507257, LOC255167, LOC283143, LOC283481, LOC283588, LOC283731,
LOC284648, LOC400604, LOC441204, LOC643355, LOC645321, LOC645722, LOC728052, LOC730098, LOC730236, LRFN5, LRRC7, LYSMD4, MAB21L1, MAP6, MAPT, MEG3, MEGF10, MELTF-AS1, MEX3A, MFSD2A, MGC2889, MIAT, MICAL2, MPPED2, MTMR9LP,
MTURN, MYCL, MYO15A, MYOZ3, MYT1, NAALADL1, NAPB, NEFL, NEFM, NELL1, NEUROD1, NEXMIF, NHLH1, NHLH2, NNAT, NOC2L, NOC4L, NOL4, NRIP2, NRSN1, NT5M, OBI1, ODAD4, OLIG1, ONECUT2,
PANK4, PARD6G, PAXBP1-AS1, PCDH19, PCP4, PCSK1, PEG3, PEG3-AS1, PENK, PEX5L, PGAM5, PHF21B, PHOX2B, PHYHIPL, PKD1L2, PLAAT1, POLE, POLR1HASP, POU4F1, POU4F2, POU4F3, PPEF1, PPM1E, PPT1, PRKG2,
PRMT8, PROCA1, PROK2, PROX1, PXMP2, QRFPR, RAB3C, RADIL, RALYL, RASD2, RASGEF1B, RBFOX1, RBM26-AS1, RCOR2, REC8, REM2, RHNO1, RIMBP2, RIPPLY2, RIPPLY3, RLF, RND2, ROBO2, ROR2, RPPH1,
RPRML, RPS6KA6, RTL5, RTN1, RTN4RL2, RUNX1T1, SALL3, SALL4, SAMD11, SAXO6, SCG3, SCGN, SDF4, SEMA5B, SH3GL2, SHC2, SHE, SHF, SLC17A6, SLC24A2, SLC25A53, SLC26A10P, SLC35D3, SLC5A10, SLC7A14,
SLITRK1, SLITRK4, SMARCAD1, SNAP91, SNCAIP, SNHG28, SNORD114-3, SORCS3, SOWAHA, SOX11, SOX2, SPATA42, SPMIP5, SPSB4, SRGAP3, SRRM4, SSTR2, ST6GALNAC5, ST8SIA3, STMN2, STUM, SYN2, SYN3, TAF7L, TAFA1,
TAGLN3, TAL2, TCP10L, TDRD10, THSD7B, TKTL1, TLX2, TMEM31, TMEM74, TMTC4, TNNI1, TRIM45, TRIT1, TRO, TTLL6, UBE2J2, UNC80, USH2A, VANGL2, VESTAR, VWA5B2, WDFY3-AS2, YPEL1, ZBTB8B, ZFHX2,
ZGRF1, ZIC3, ZMPSTE24, ZMYM2, ZNF236, ZNF26, ZNF334, ZNF384, ZNF397, ZNF497, ZNF605, ZNF835, ZXDC

Gene list: HCC33 LUNG
